Disease: oculocutaneous albinism type II
Species: Xenopus tropicalis
Database: Alliance of Genome Resources disease annotations
Description: An oculocutaneous albinism that has material basis in an autosomal recessive mutation of the OCA2 gene on chromosome 15q12-q13.
Identifier: DOID:0070096
Synonyms: albinism 2; albinism II; Albinoidism; OCA2; OCA2-RELATED CONDITION; oculocutaneous albinism type 2
Parent terms: is a Nonsyndromic Oculocutaneous Albinism
Evidence codes: IEA electronic annotation

Associated genes (2):
- oca2 (oculocutaneous albinism II): implicated via orthology, IEA based on OCA2 (Hsa)
- mc1r (melanocortin 1 receptor): implicated via orthology, IEA based on MC1R (Hsa)
